Organism: Saccharomyces cerevisiae
Source: YeastEnrichr library GO Molecular Function 2018
Set type: genes annotated to a Gene Ontology molecular function

Genes (9):
MSH2, MSH6, MSH4, MSH5, HNT3, MSH1, PMS1, MLH1, MSH3

Set: mismatched DNA binding (GO:0030983)
